Gene list: Pseudotumor Cerebri
Species: Homo sapiens
Database: Harmonizome dataset DisGeNET Gene-Disease Associations
Description: OMIM mapping confirmed by DO. [SN]. (Human Disease Ontology, DOID_11459)
Link: https://www.disgenet.org/browser/0/1/0/C0033845
Set type: disease
Association: gene-disease associations curated from genetic association studies
Measurement: genetic association by data aggregation from genome-wide association and other genetic association studies

Genes (27):
- AQP1 (aquaporin 1 (Colton blood group))
- AQP4 (aquaporin 4)
- CSF2 (colony stimulating factor 2)
- CXCR1 (C-X-C motif chemokine receptor 1)
- ENO2 (enolase 2)
- FAM8A1 (family with sequence similarity 8 member A1)
- FOXN3 (forkhead box N3)
- HMGB1 (high mobility group box 1)
- IL17A (interleukin 17A)
- LAIR1 (leukocyte associated immunoglobulin like receptor 1)
- LAMC2 (laminin subunit gamma 2)
- LOC102723407 (immunoglobulin heavy variable 4-38-2-like)
- LOC102724971 (putative V-set and immunoglobulin domain-containing-like protein IGHV4OR15-8)
- LOC105379528
- MINDY4 (MINDY lysine 48 deubiquitinase 4)
- MOG (myelin oligodendrocyte glycoprotein)
- PARP4 (poly(ADP-ribose) polymerase family member 4)
- PRH1 (proline rich protein HaeIII subfamily 1)
- PRR4 (proline rich 4)
- PTEN (phosphatase and tensin homolog)
- RPH3AL (rabphilin 3A like (without C2 domains))
- SERPINA3 (serpin family A member 3)
- SERPINF1 (serpin family F member 1)
- SH3PXD2B (SH3 and PX domains 2B)
- SLC12A3 (solute carrier family 12 member 3)
- TAS2R14 (taste 2 receptor member 14)
- TAS2R43 (taste 2 receptor member 43)
